Organism: Homo sapiens
Source: Gene Ontology annotations
Aspect: biological process
Evidence codes: IEA electronic annotation

Genes annotated directly (1):
- NTSR1 (neurotensin receptor 1): involved in, IEA

Further genes annotated to more specific terms (5):
- NUDT10 (nudix hydrolase 10)
- NUDT11 (nudix hydrolase 11)
- NUDT3 (nudix hydrolase 3)
- NUDT4 (nudix hydrolase 4)
- NUDT4B (nudix hydrolase 4B)

GO term: inositol phosphate catabolic process
The chemical reactions and pathways resulting in the breakdown of an inositol phosphate, 1,2,3,4,5,6-cyclohexanehexol, with one or more phosphate groups attached.
Identifier: GO:0071545
Synonyms: inositol phosphate breakdown; inositol phosphate catabolism; inositol phosphate degradation
Parent terms: is a inositol phosphate metabolic process; is a polyol catabolic process; is a organophosphate catabolic process
Child terms with annotated genes: diphosphoinositol polyphosphate catabolic process (5)
